# PMID23639540C13d

Organism: Homo sapiens
Source: Probes & Drugs

Targets (10):
- ACVR1 (activin A receptor type 1): inhibitor; biochemical pActivity 8.3
- ACVR1B (activin A receptor type 1B): inhibitor; biochemical pActivity 6.49
- ACVRL1 (activin A receptor like type 1): inhibitor; biochemical pActivity 8.3
- BMPR1A (bone morphogenetic protein receptor type 1A): inhibitor; biochemical pActivity 8.3
- BMPR1B (bone morphogenetic protein receptor type 1B): inhibitor; biochemical pActivity 8.3
- BMPR2 (bone morphogenetic protein receptor type 2): biochemical pActivity 5.44
- KDR (kinase insert domain receptor): biochemical pActivity 5.27
- PRKAB1 (protein kinase AMP-activated non-catalytic subunit beta 1): biochemical pActivity 5.57
- TGFBR1 (transforming growth factor beta receptor 1): inhibitor; biochemical pActivity 6.75
- TGFBR2 (transforming growth factor beta receptor 2): inhibitor; biochemical pActivity 7.59
